# PMC4995918 F2

Organism: Homo sapiens
Source: Enrichr library PFOCR Pathways 2023
Set type: genes read from a pathway figure of a published paper
Resource: https://pfocr.wikipathways.org/

Genes (12):
- TSC2 (TSC complex subunit 2)
- IRS1 (insulin receptor substrate 1)
- INSR (insulin receptor)
- PC (pyruvate carboxylase)
- TSC1 (TSC complex subunit 1)
- RHEB (Ras homolog, mTORC1 binding)
- MTOR (mechanistic target of rapamycin kinase)
- RPS6 (ribosomal protein S6)
- RICTOR (RPTOR independent companion of MTOR complex 2)
- PDK1 (pyruvate dehydrogenase kinase 1)
- ELF3 (E74 like ETS transcription factor 3)
- PCX

Study: PMC4995918
